Organism: Homo sapiens
Source: MSigDB 2026.2.Hs, GO biological process

Members (27):
- ABAT (4-aminobutyrate aminotransferase)
- ALDH18A1 (aldehyde dehydrogenase 18 family member A1)
- ALDH1A1 (aldehyde dehydrogenase 1 family member A1)
- ALDH5A1 (aldehyde dehydrogenase 5 family member A1)
- BLOC1S6 (biogenesis of lysosomal organelles complex 1 subunit 6)
- DGLUCY (D-glutamate cyclase)
- FOLH1 (folate hydrolase 1)
- FOLH1B (folate hydrolase 1B (pseudogene))
- GAD1 (glutamate decarboxylase 1)
- GAD2 (glutamate decarboxylase 2)
- GCLC (glutamate-cysteine ligase catalytic subunit)
- GCLM (glutamate-cysteine ligase modifier subunit)
- GGT1 (gamma-glutamyltransferase 1)
- GLS (glutaminase)
- GLUD1 (glutamate dehydrogenase 1)
- GLUD2 (glutamate dehydrogenase 2)
- GLUL (glutamate-ammonia ligase)
- GOT1 (glutamic-oxaloacetic transaminase 1)
- GOT2 (glutamic-oxaloacetic transaminase 2)
- NAGS (N-acetylglutamate synthase)
- NR1H4 (nuclear receptor subfamily 1 group H member 4)
- OAT (ornithine aminotransferase)
- PYCR1 (pyrroline-5-carboxylate reductase 1)
- PYCR2 (pyrroline-5-carboxylate reductase 2)
- RIMKLA (ribosomal modification protein rimK like family member A)
- RIMKLB (ribosomal modification protein rimK like family member B)
- TAT (tyrosine aminotransferase)

Gene set: GOBP_GLUTAMATE_METABOLIC_PROCESS
glutamate metabolic process
Exact source: GO:0006536
